# Endothelial cell, Liver, Cholangiocarcinoma

Organism: Homo sapiens
Source: CellMarker 2.0
Tissue: Liver
Condition: Cholangiocarcinoma

Marker genes (1):
- VWF (von Willebrand factor): experiment (PMID 35219893)

Cell Ontology: CL:0000115
Papers: Single-cell Transcriptomic Architecture Unraveling the Complexity of Tumor Heterogeneity in Distal Cholangiocarcinoma. Cellular and molecular gastroenterology and hepatology 2022 (PMID 35219893)
